# Pyogenic Granuloma

Organism: Rattus norvegicus
Source: Rat Genome Database disease ontology annotations
Evidence codes: ISO sequence orthology

A disorder of the skin, the oral mucosa, and the gingiva, that usually presents as a solitary polypoid capillary hemangioma often resulting from trauma. It is manifested as an inflammatory response with similar characteristics to those of a granuloma.

Genes annotated directly (2):
- Nras (NRAS proto-oncogene, GTPase): ISO from ClinVar PMID:25741868
- Stat3 (signal transducer and activator of transcription 3): ISO PMID:18700251

Identifier: DOID:9001866
Synonyms: Angiogranuloma; Granuloma Pyogenicum; Granuloma Telangiecticum; Lobular Capillary Hemangioma
Parent terms: is a Granuloma
